autosomal dominant intellectual developmental disorder 23
Homo sapiens, Rat Genome Database disease ontology annotations

An autosomal dominant intellectual developmental disorder that has material basis in an autosomal dominant mutation of the SETD5 gene on chromosome 3p25.3.

Identifier: DOID:0070053
Synonyms: autosomal dominant mental retardation 23; autosomal dominant non-syndromic intellectual disability 23; CORNELIA DE LANGE-LIKE SYNDROME; INTELLECTUAL DISABILITY-FACIAL DYSMORPHISM SYNDROME DUE TO SETD5 HAPLOINSUFFICIENCY; MRD23
Parent terms: is a autosomal dominant intellectual developmental disorder
Evidence codes: IAGP association of genotype and phenotype

Genes annotated directly (2):
- SETD5 (SET domain containing 5): IAGP from ClinVar; IAGP from OMIM; IAGP from ClinVar PMID:24680889; 3 more
- BRD4 (bromodomain containing 4): IAGP from ClinVar; IAGP from ClinVar PMID:25741868
